Set: MIDOSTAURIN
Species: Homo sapiens
Database: Harmonizome dataset DGIdb Drug Targets 2026
Link: https://dgidb.org/results?searchType=drug&searchTerms=MIDOSTAURIN
Set type: drug
Association: protein-drug associations by data aggregation and curation
Measurement: association by data aggregation

Genes (34):
STK32B, FLT3, NPM1, CBL, LATS2, KIT, PRKCI, PRKCH, IDH2, LATS1, PRKCG, PRKCZ, PRKCA, NTRK3, PRKD1, HSPA4, PRKCB, PRKCQ, PRKCE, IL6, IL2, PRKD3, PRKCD, PDGFRA, TNF,
JAK3, FGFR3, PIK3CB, JAK2, KDR, PDGFRB, PIK3CA, FGFR1, YES1
